X-linked congenital bilateral absence of vas deferens
Homo sapiens, Alliance of Genome Resources disease annotations

A congenital bilateral absence of vas deferens that has material basis in mutation in the ADGRG2 gene on chromosome Xp22.13.

Identifier: DOID:0111863
Synonyms: ADGRG2-RELATED CONDITION; CBAVDX; congenital bilateral aplasia of vas deferens, X-linked
Parent terms: is a congenital bilateral absence of vas deferens
Evidence codes: IAGP association of genotype and phenotype

Associated genes (1):
- ADGRG2 (adhesion G protein-coupled receptor G2): implicated, IAGP
